Transcription factor: MCM5 (minichromosome maintenance complex component 5)
Species: Homo sapiens
Database: TransmiR v3, ChIP-seq

Level 1: binding at a predicted promoter (6):
- hsa-mir-3648-1
- hsa-mir-8089
- hsa-mir-12136
- hsa-mir-10401
- hsa-mir-6724-1
- hsa-mir-6724-3
